GO term: ceramide phosphoethanolamine synthase activity
Species: Homo sapiens
Database: Gene Ontology annotations
Description: Catalysis of the reaction: an N-acyl-sphingoid base + CDP-ethanolamine = an N-acyl-sphingoid 1-phosphoethanolamine + CMP + H+.
Identifier: GO:0002950
Parent terms: is a phosphotransferase activity, for other substituted phosphate groups
Aspect: molecular function
Evidence codes: IBA biological aspect of ancestor; IDA direct assay; IEA electronic annotation

Genes annotated directly (3):
- SGMS1 (sphingomyelin synthase 1): enables, IDA PMID:25605874; IDA PMID:37715942; IBA; IEA
- SGMS2 (sphingomyelin synthase 2): enables, IDA PMID:39510177; IBA; IEA
- SAMD8 (sterile alpha motif domain containing 8): enables, IBA; IEA
